Organism: Canis lupus familiaris
Source: Gene Ontology annotations
Aspect: biological process
Evidence codes: IBA biological aspect of ancestor

Genes annotated directly (1):
- TK1 (thymidine kinase 1): involved in, IBA

GO term: dTMP salvage
Any process which produces dTMP, deoxyribosylthymine monophosphate (2'-deoxyribosylthymine 5'-phosphate) without de novo synthesis.
Identifier: GO:0036198
Parent terms: is a dTMP biosynthetic process; is a pyrimidine deoxyribonucleotide salvage
